# membrane bending activity

Organism: Danio rerio
Source: Gene Ontology annotations
Aspect: molecular function
Evidence codes: ISS sequence or structural similarity

The activity of bending or deforming a membrane. This activity can occur by multiple mechanisms including the insertion amphipathic domains into one or both leaflets.

Genes annotated directly (1):
- opa1 (OPA1 mitochondrial dynamin like GTPase): enables, ISS

Identifier: GO:0180020
Parent terms: is a molecular_function
